Gene list: Abnormal Ureter Morphology MP:0000534
Species: Mus musculus
Database: Enrichr library MGI Mammalian Phenotype Level 4 2024
Set type: genes associated with a phenotype
Resource: http://www.informatics.jax.org/

Genes (27):
Adamts1, Agtr2, Bmp4, Cirsr, Dact1, Dlg1, Dlg5, Foxd1, Fstl1, Gata2, Gfra1, Itga8, Lamc1, Lifr, Lzts2, Megf8, Pax2, Pdgfra, Rala, Ret, Robo2, Scarb2, Slit2, Spry1, Tbx18,
Tfcp2l1, Tshz3
